mmu-miR-222-3p
Mus musculus, RegNetwork

Targets (397):
1700129C05Rik, 2510009E07Rik, 4921524J17Rik, Aadacl2fm1, Aard, Abl2, Actr3b, Adam11, Adam22, Agbl5, Agfg1, Agps, AI314180, AI593442, Ajap1, Ambn, Amigo1, Ammecr1l, Angptl2, Ankhd1, Ankib1, Ankrd29, Ankrd52, Ap3b2, Araf,
Arf4, Arhgef7, Arid1a, Arid3b, Arnt, Asb4, Atad2b, Atn1, Atp1a1, Atp1b1, Atp6v0d1, Atp6v1b2, Atpaf1, Atxn1, Axin2, Azi2, B4galnt1, Bbc3, BC031353, BC049635, Bcl2l11, Bmerb1, Bmf, Bmp2k, Borcs6,
Braf, Brwd3, Btg2, C80913, Cabyr, Cacnb2, Cacnb4, Camk1d, Camta1, Caprin2, Cbfb, Cd2ap, Cd4, Cdk19, Cdkn1b, Cdkn1c, Cenpo, Cep70, Chchd2l2, Chd2, Chd8, Chsy1, Cib1, Cish, Clvs2,
Cnot2, Cpne8, Cpped1, Crebzf, Crisp4, Crk, Ctcf, Cxcl12, Dach1, Dcaf12, Dcun1d1, Dcun1d4, Ddhd1, Ddit4, Dennd1b, Dgke, Dkk2, Dlg2, Dmrt3, Dnajc14, Dnal1, Dnmt1, Dpp8, E2f2, Efcab14,
Eif3j1, Eif4e3, Eif5a2, Emx2, Endou, Eppin, Esr1, Esrp1, Ets1, Ets2, Etv3, Fam114a2, Fancd2, Fat2, Fbxo28, Fcrl1, Fermt2, Fgf14, Fmr1, Fndc3a, Fnip2, Fos, Foxn2, Foxp1, Foxp2,
Frat2, Gab1, Gabpb2, Gabra1, Gal3st4, Galnt18, Gas2, Gbx2, Gdi1, Gfra1, Gm5089, Gm5142, Gnai2, Gnai3, Gnb3, Gpbp1, Gpm6a, Gpr151, Gpr155, H3f3a, Haus4, Hectd2, Hipk1, Hmbox1, Hnrnpa0,
Hnrnpa3, Hnrnpd, Hps5, Hs6st2, Hsph1, Igdcc4, Igf2bp2, Insig1, Irf2, Irx5, Kansl1, Kcmf1, Kcna1, Kcne2, Kcnh1, Kif16b, Kif26a, Kit, Klc1, Kmt2a, Kpna2, Las1l, Lclat1, Lcp1, Lhfpl2,
Lifr, Lmcd1, Lmx1a, Loxl3, Lrfn2, Lsr, Map3k10, Mapk10, Mapk6, Mapk8, Mapre1, Mccc2, Mecp2, Mex3a, Mga, Midn, Mier3, Mir99ahg, Mllt6, Mn1, Msl2, Mylip, Myo10, Myo5a, Mysm1,
Nap1l5, Nckipsd, Nectin1, Nfat5, Nfatc3, Nfkbil1, Nfyb, Nipal4, Nkiras1, Nlk, Nlrp4a, Nlrp5, Nnt, Nova1, Npm1, Nrk, Nsmce4a, Ntf3, Nufip2, Opa3, Pabpc1, Pafah1b1, Paip1, Paip2, Pak1,
Pcdh19, Pcdha1, Pcdha10, Pcdha11, Pcdha12, Pcdha2, Pcdha3, Pcdha4, Pcdha5, Pcdha6, Pcdha7, Pcdha8, Pcdha9, Pcdhac1, Pcdhac2, Pdcd10, Pdzrn4, Pex11b, Pgbd1, Pggt1b, Pgk1, Phex, Phf2, Pik3r1, Pkdcc,
Plat, Plcl2, Plppr1, Pogz, Ppm1d, Ppp3r1, Ppp6c, Preb, Prrg3, Prss36, Prune1, Ptchd1, Ptgr3, Ptprz1, Ptx3, Qdpr, Qki, Rab1, Rad23b, Rala, Ralgapa1, Rassf5, Rbm24, Rc3h2, Reln,
Rev3l, Rfx7, Rgs8, Rhoa, Rimbp2, Rnf44, Rnps1, Rph3a, Rpl41, Rreb1, Rsbn1l, Sap30, Sart1, Scn11a, Sec31b, Sec62, Sema3b, Sema6d, Serpinf1, Shtn1, Sim1, Slc12a1, Slc23a3, Slc25a11, Slc25a37,
Slc35f2, Slc4a4, Slc6a1, Slco1a4, Slitrk5, Smarca4, Smarca5, Smim10l1, Sncb, Snx4, Socs1, Socs2, Socs7, Sparcl1, Spats2l, Srp9, Srsf2, St6galnac3, St8sia1, Stap1, Steap4, Stmn1, Stxbp6, Styx, Sun2,
Susd5, Sybu, Tacc1, Tacstd2, Taf1, Taok1, Tasor, Tbr1, Tbx22, Tcf12, Tcf4, Tcp11l2, Tex26, Tfip11, Thnsl1, Timp3, Tiparp, Tle3, Tlk1, Tlnrd1, Tmcc1, Tmed8, Tmem176b, Tmem25, Tmem51,
Tmod2, Tnfsf11, Tox, Tpbg, Trabd2b, Trp53inp1, Trps1, Tsc22d4, Tsga10, Tshr, Uba1, Ube2g1, Ube2j1, Ubn2, Upf3b, Vapb, Vezf1, Vkorc1l1, Vwc2l, Wasf1, Washc2, Wdfy1, Wdpcp, Wdr47, Wdr6,
Wfdc3, Ywhag, Zbtb39, Zdhhc18, Zeb2, Zfhx3, Zfp113, Zfp148, Zfp341, Zfp36l2, Zfp385a, Zfp420, Zfp462, Zfp593, Zfp606, Zfp629, Zfp654, Zfp711, Zfp91, Zfpm2, Zmat3, Zmym2
